Mevastatin
Homo sapiens, DSigDB

Evidence: ChEMBL activity

Targets (1):
- NPSR1 (neuropeptide S receptor 1): Potency 15848.9 nM
